Telomere
Homo sapiens, Enrichr library PhenGenI Association 2021

Set type: genes mapped to variants associated with a trait
Resource: https://www.ncbi.nlm.nih.gov/gap/phegeni

Genes (37):
ACYP2, ASCC2, ATG3P1, CELF4, CFAP57, CPLANE1, CSNK2A2, CTC1, FAM162B, FXYD4, HNRNPKP2, HSPE1P1, KRT80, LINC00520, LOC100128993, LRRC34, MIR4318, MYNN, PAPSS1, PELI2, RAC1P5, RASGEF1A, RPL34P34, RPS18P10, RPS3AP23,
SDHDP3, SLC44A4, STN1, SYT16, TERC, TERT, TMPRSS7, TRDMT1, UBBP1, VN1R85P, ZNF676, ZNF729
